microRNA set: MT-ND2
Species: Homo sapiens
Database: miEAA, NPInter mature

microRNAs (4):
hsa-miR-320b, hsa-miR-877-3p, hsa-miR-342-3p, hsa-miR-760
